Organism: Homo sapiens
Source: Enrichr library PFOCR Pathways 2023
Set type: genes read from a pathway figure of a published paper
Resource: https://pfocr.wikipathways.org/

Genes (9):
ARF4, CAV1, CDH2, CTNNB1, FLNC, FLOT2, PFN1, PTPN1, TLN1

Gene list: PMC5622284 F6
Study: PMC5622284
